# Angel1

Organism: Mus musculus
Source: miEAA, miRTarBase mature

microRNAs (10):
- mmu-miR-103-3p
- mmu-miR-107-3p
- mmu-miR-15a-5p
- mmu-miR-15b-5p
- mmu-miR-16-5p
- mmu-miR-1906
- mmu-miR-1907
- mmu-miR-195a-5p
- mmu-miR-322-5p
- mmu-miR-497a-5p
